Organism: Homo sapiens
Source: Harmonizome dataset GeneSigDB Published Gene Signatures
Set type: PubMedID
Association: gene-PubMedID associations by PubMedID of publication reporting gene signature
Measurement: association by data aggregation

Genes (851):
PSMB5, ATP5F1E, GRN, LAD1, RCC1, CD99, RPL22, SEC61B, C8orf33, FKBP8, SSNA1, RPN1, CD82, TUFM, NDUFV1, EIF4B, INTS1, RPS25, ITPR3, ATP11A, PABPC3, MCM7, ZNF587, RPL11, TUT7,
MS4A12, GCH1, H4C1, GPATCH2, HMGN1, CRLS1, TMEM165, MAIP1, MEGF8, NFRKB, MTHFD2L, HMGB1, RMND5B, SPMIP9, MCM5, MRPL22, SNRPE, CDC42EP1, H2AC15, ZNF107, LRATD2, PPIF, GTF2I, FZD8, CTNNB1,
TBCA, SNTB1, RPLP0P2, PAX7, ANOS1, SLC4A4, BCL2L12, USP5, ARPC2, CTDSPL2, ESYT2, UBA1, PERP, MCTS1, ZNF593, VPS26B, CNOT11, IVL, RPL10A, CCT5, CARD16, ERH, MGAT5, GFUS, GNB2,
SYNGR2, NSMCE1, SET, TALDO1, NME2, RPS23, KRT18, AARS2, GTPBP6, STAT6, CSTB, ANKRD16, H2AC17, SBNO1, TOP2A, ATXN2L, POLR2F, PPP2R1A, FKBP2, PGD, NDUFB11, RPL31, HPCAL1, C19orf48P, TPT1,
ATXN7L3B, LMO2, HNRNPA2B1, CYP1A2, AGAP2, UBE2N, TSPAN32, MRPL51, MDH2, PPP3CA, DDAH1, ODC1, ANP32A, RPS28, POLR2I, RALY, SAP18, MLLT6, PLXNA1, SLC12A2, GDI2, NDUFV3, SLC2A9, ATF4, ARPC3,
PFDN2, ITGB5, ASPRV1, SUSD1, PSMB4, PUS1, PDXK, PMM1, ARHGAP4, STX16, B4GALT2, SOX9, EIF4A1, COPS7A, BRAT1, KLHDC7B, RPL8, ZDHHC6, TMSB4Y, TMEM63B, SHC2, RPL13, PSMA7, POFUT1, TPST2,
MRPL57, BCL7C, GARS1, RPL37A, ST3GAL2, PTP4A3, A4GALT, LMNB1, INTS7, UPF2, FGFR4, TNS1, MPG, ATP5PD, CREBBP, RPS14, ZNF419, CYBA, EEF1G, ROR2, RPLP2, PDZD8, NPM1, SKAP2, GAA,
SKA3, LGALS9, ATIC, REXO4, SMYD5, AXIN2, SYNCRIP, TPM3, DYNLL1, HM13, USF2, DHX9, SLC25A10, DAAM1, NOMO1, AXIN1, TNFRSF12A, MIB2, RPL14, RMND5A, PTBP1, EIF3H, ATP13A3, CLIC1, GIGYF1,
HMGB2, GRK2, CDK14, EIF3D, CXXC5, AP1G2, PRDX5, RPL32, RBM12, SLC22A2, FUBP1, VPS28, PLOD3, TMED7, PDZRN3, FKBP9P1, IGHG1, SPICE1, MORF4L2, ENO1, SELENOP, H1-4, MAP1S, CALR, H2AC19,
SSBP1, RNF7, REPIN1, LRRN3, ACTG1, CXCL1, PILRB, SEC61A1, EIF4E2, PTPN14, AIMP1, CACNG8, TRAPPC10, HNRNPH2, HDLBP, SCAMP4, DCTN1, ATAD2, ANAPC5, NOC2L, HIVEP3, TRPM2, RS1, EIF3E, CTTN,
ADAM15, PHF20, KLHDC2, EEF2, EML5, NDUFA7, RPS24, APOC4, RPS5, FABP5, BGN, TGFBI, SKIDA1, HOXB9, LSM12, PDIA4, TXN, DPP7, ADAMTS1, TROAP, RPL7, RPS11P1, CPNE7, CPSF6, CEP97,
RPL12, ANAPC10, DST, ITGB4, SPRYD3, PEX1, EEF1D, MYOD1, BRI3, CACNA1I, ALG3, NCOA6, PRDX2, CSNK1E, VEGFB, HSD17B4, SH3GL1, AKAP19, PSMD14, VPS35, SPAG17, COX6B1, PSMB3, NAPRT, ZNF287,
BMP4, HOMER1, LAMP1, ZDHHC12, SEPTIN2, LOXL2, NONO, THOC5, MR1, EIF4A3, S100A10, SLC35F6, VIL1, AMPD3, SF3A1, GSTP1, GPR107, HSP90B1, EXD3, DDOST, MYC, RPL29, IKBKB, FBXL8, RANBP1,
TMBIM6, PRPF6, MAGOH, RAB22A, RPL27, ANXA2P1, EID1, TMEM230, VMP1, PYCARD, OLA1, PDIA3, EEF2KMT, MRPL45, CDV3, HNRNPD, EIF4H, CD19, CLK2, BTNL9, HSPA9, POLD1, PKM, MYH9, NAGK,
OS9, PPIA, LYPLAL1, NAV1, ADI1, MARS1, MCF2L, LARP1, SEC13, MPZL1, TSC22D4, TMED1, MRPS5, SLC41A3, SYNGR1, EPS8L2, PPHLN1, ACIN1, NMI, RBM34, COXFA4, FPGS, TMEM259, PDHB, STRA13,
DPM1, HGS, CBX5, U2AF2, MRPL4, PEPD, GTF2H4, STX6, GET3, LIAS, PPP4R2, STX10, NBPF4, ETV4, GSTCD, RPUSD1, ZNF556, PIAS3, DAZAP1, SLC2A11, PDAP1, BRMS1, GDF11, IL17B, OCLN,
MLEC, RRM2, ELOB, CD63, NET1, PHYKPL, PLA2G6, PIGT, PSMD4, TRMT61A, SF3A2, NSFL1C, GPR20, HMGA1, ICA1, THEM6, MAPK13, PXK, ARHGEF1, ITGA6, RTN4IP1, TSC1, RPS2, HSPE1, FBXO24,
BTAF1, ATP6V1F, PCBP2, ZBTB5, MSI2, SNRPC, SERPINA5, DDX27, SSB, API5, FBRS, IFITM1, SF3A3, SLCO4A1, HSD17B1, SOX4, GPRC5C, TMSB10, TRIM68, MAPK8IP3, FSTL3, STIM2, POLD2, PLCB3, SRP72,
HSPA8, ICAM3, CCT2, FAT1, CA5A, BCAP31, PSMB7, AAMP, HNRNPA1, CD276, OR51A1P, STXBP5, TRPC4, PSME1, PSMA3, NDUFS6, PAPOLA, RFC5, ZYX, IDH3G, S100A11, CARHSP1, PSMD8, NDUFB4, PFDN6,
CTTNBP2, VILL, SLC30A1, CD36, NSUN5, S100A14, SSR1, SEPHS1, DBF4B, ZNF18, FANCA, SMARCC1, U2AF1, ZNF598, COX10, PSAP, ILF2, SCARB1, ILF3, RAD23A, MFSD11, SRCIN1, HSPBP1, CCNO, CNTN4,
TOM1, PMF1, IQCK, SGTA, VASN, YKT6, MYL6, ZNF3, RPS8, PRDM1, C4BPB, H2AC14, EXOSC4, ADNP, GDNF, CASK, RPS9, HDAC10, RCN1, SND1, APEX1, TKT, AMPD2, SPINK13, PSMA1,
LGALS7, EPM2AIP1, JAK1, SRP54, RPL18A, PLK1, GTF2IRD1, MIF, PDIA2, GATA2, ZNRD2, H3C11, ZNF207, ADM2, FERMT1, PLCB4, ADRM1, RPS26, PCBP1, HSD17B12, KATNIP, YAP1, NBEAL2, SAMD1, COX7C,
PRKCSH, GTF3A, SNRPD2, RPL26, TCF3, TTYH3, SPOCD1, PNN, TMEM123, NIFK, NUCB1, RBM17, SMPD4, GADD45GIP1, SLIRP, CYP2S1, RABGGTA, ATP6V1G1, BCL2L11, UBE2C, OGT, MIEN1, KDELR2, CAND1, TMEM50B,
SRPX, TAPBP, TP53INP2, NOP53, H2AZ1, DUSP18, PCDH1, YWHAH, GRHPR, EHMT2, CDC123, IER3, PDE6D, EEFSEC, CSNK2A1, ARHGAP39, TGIF1, TRIM28, ALYREF, SLC29A2, CNPY2, XPO4, RANBP9, ELMOD3, TNFRSF10A,
PCNA, KRT12, HYAL3, LDHA, CYB561, MRPL13, GRK1, PARP4, GFRA1, BANF1, PITPNM1, LSR, ZNF607, DLGAP4, MACROH2A1, GNL3L, MRPL37, EXOSC6, RPS6, BEAN1, PLPP2, SLC27A5, ATF6B, FASN, FAM216A,
RPS18, SRP9, VKORC1L1, RPS17, ADM5, RFWD3, NUCLEOLIN, RPL38, GUK1, SLC6A6, DNAI2, SSR2, GRIK4, SRGAP1, H1-2, SHISA5, NELFCD, TBC1D17, HSPA5, USP22, CHRNG, CHCHD2, ROBO4, RPS13, FXYD5,
SLC9A5, HNRNPM, GLB1L2, CTSB, S100A6, B3GALNT2, SNIP1, RSPH9, TCF20, H4C3, ACTR3, RPL27A, ASCL2, XRCC3, NECTIN4, SPATA13, MELTF, SNRPG, RBM3, GMDS, TXLNA, UBA52, EIF5A, MVD, PYCR3,
MCM3, TRPV2, PSMA5, RPL41, MON1B, POR, LAPTM4B, AP1M1, CCNL2, RPL35, CARM1, CRCP, KCMF1, HELZ, ATRAID, PALB2, PPIB, MDM4, SCRIB, LINC03040, RBX1, RAD17, TARS1, ZNHIT1, RPP21,
FBL, NUTF2, MCCC2, SEM1, HDC, RPL9, ANXA2P3, KCNN4, NOTCH1, STARD10, EIF4A2, TEX264, COL18A1, CKS2, BORCS8-MEF2B, FOSL1, UBR4, HAGHL, RIMS4, TUBA1B, NACAD, CAPG, TPPP, RPL24, DDX39B,
UNG, CCT8, DCXR, CAMKV, KLHL12, CBX2, RNH1, CDC20, GPX4, RFLNB, RPL18, CLPB, CNN2, ADD3, TMEM222, EZH2, SNRPD3, H1-3, COX6A1, DCLK1, MRPL9, IQCB1, G6PD, SLC12A9, IRAK1,
GRM7, TULP4, TAGLN2, IMPDH2, BLTP2, CENPBD1P, PRR5, OAZ1, POLR1C, CCR7, EML4, ATG4C, KPNA3, RPS11, RPL19, ABHD11, FBXW5, LRRC58, RPS3, PKN1, DIAPH1, SUB1, WASF2, PTK2, EXD2,
UBE2S, PLOD2, FOXD3, DNAJC21, TPI1, ADAR, TMEM43, DCAF7, PSMC4, SURF2, BACE1, SCD, PITX1, PTMA, SLC35A4, WRNIP1, CENPO, MLLT1, SNRPB, ARHGDIA, MAFK, EPRS1, SUPT20H, UBE2D3, RPS27,
ZNF511, PABPC4, NFKBIL1, KHSRP, MFGE8, ZNF343, PRKDC, BTD, SSBP4, TRAP1, MEG3, THOP1, HOOK2, TOMM40, CDCA7, JTB, PTCD3, GPAA1, RCL1, C2orf68, ELK1, CNTNAP1, MXI1, ATP5MF, ZNG1B,
MEX3B, H2BC14, BPI, EMC7, LYPLA2, SBF1, B4GALT7, ABCA2, GPKOW, SCNN1D, PGAM5, BMS1, RPS19, KCNH6, RPL36, RTKN, HLTF, APOL3, AGXT, CASTOR3P, CHPF, PPP4C, SDHC, AGPS, ARK2C,
PDCD5

Set: 17210682-SuppTable3
Study: PMID:17210682
Link: http://genesigdb.org/genesigdb/signaturedetail.jsp?signatureId=17210682-SuppTable3
